# Phenol, 4,4'-(3-methyl-1-butenylidene)bis-

Organism: Homo sapiens
Source: DSigDB
Evidence: Therapeutic Target Database

Inhibitor (7):
PRKCZ, PRKCE, PRKCB, PRKCG, PRKCQ, PRKCD, PRKCA
